Set: RAD21
Species: Homo sapiens
Database: Harmonizome dataset Pathway Commons Protein-Protein Interactions
Description: RAD21 homolog (S. pombe). The protein encoded by this gene is highly similar to the gene product of Schizosaccharomyces pombe rad21, a gene involved in the repair of DNA double-strand breaks, as well as in chromatid cohesion during mitosis. This protein is a nuclear phospho-protein, which becomes hyperphosphorylated in cell cycle M phase. The highly regulated association of this protein with mitotic chromatin specifically at the centromere region suggests its role in sister chromatid cohesion in mitotic cells. [provided by RefSeq, Jul 2008] (NCBI Entrez Gene Database, 5885)
Link: http://www.ncbi.nlm.nih.gov/gene/5885
Set type: interacting protein
Association: protein-protein associations from low-throughput or high-throughput protein-protein interaction data
Measurement: association by data aggregation

Genes (765):
ABCF1, ABCF3, ABRAXAS2, ACACB, ACAT1, ACIN1, ACTB, ACTL6A, ACTR1A, ACTR2, ACTR3, ADNP, AFG2A, AFG2B, AHNAK, AHSP, AIRE, ALDH3A2, ALYREF, AMPD3, ANAPC1, ANAPC4, ANKRD28, ANKRD44, ANLN,
ANXA7, AP1B1, AP3B1, APBB1IP, APC, API5, APOB, AQR, ARAP1, ARCN1, ARF4, ARF5, ARFGEF2, ARG1, ARHGEF1, ARHGEF2, ARID1A, ATM, ATR, ATRX, AURKA, AURKB, AZU1, BABAM1, BAZ1A,
BCAS2, BCL7C, BCLAF1, BLM, BRCA1, BRCA2, BRD8, BRIX1, BTAF1, BUB1, BUB1B, BUB3, BZW1, BZW2, C1QBP, C3, CAD, CALML3, CALML5, CAND1, CAPG, CAPN1, CAPZA1, CASP7, CBR1,
CCDC170, CCDC7, CCNB1, CCNB2, CCNT1, CCT2, CCT3, CCT4, CCT5, CCT6A, CCT7, CCT8, CDC16, CDC23, CDC27, CDC34, CDC45, CDC5L, CDC73, CDCA5, CDK1, CDK12, CDK3, CDK9, CDKN2AIP,
CEP192, CFL1, CHD1L, CHD3, CHD4, CHD6, CHD7, CHD8, CHEK1, CHERP, CHTF18, CKAP5, CLASP2, CLP1, CLU, CNOT1, COPA, COPB1, COPB2, COPG1, COPG2, COPS3, COPS5, COPS6, CP,
CPNE3, CPS1, CPSF1, CPSF2, CPSF3, CPSF4, CPSF7, CSE1L, CSK, CSTA, CSTB, CSTF3, CTCF, CTNNA1, CTPS1, CTSG, CTTN, CTTNBP2, CUL1, CUL4A, DAPK3, DCTN1, DCTN2, DDB1, DDX1,
DDX17, DDX19A, DDX19B, DDX21, DDX23, DDX39A, DDX39B, DDX3X, DDX41, DDX42, DDX46, DDX5, DEK, DEPDC7, DHX15, DHX8, DHX9, DIAPH1, DIAPH3, DIDO1, DIP2B, DISC1, DMAP1, DNAJA1, DNAJB1,
DNAJB4, DNAJC13, DNM1L, DNM2, DOCK1, DOCK2, DPF2, DRG1, DSP, DYNC1H1, DYNC1LI2, DYNLT1, EBNA1BP2, EED, EEF1A1, EEF1D, EEFSEC, EFTUD2, EHD1, EHD4, EIF2S1, EIF2S2, EIF2S3, EIF3A, EIF3B,
EIF3C, EIF3D, EIF3E, EIF3F, EIF3G, EIF3H, EIF3I, EIF3L, EIF4A1, EIF4A3, EIF4G1, EIF4G2, EIF5B, ELAVL1, ENAH, ENTR1, EPPK1, EPS8, EPS8L2, ESCO1, ESCO2, ESPL1, ETF1, ETV6, EVL,
EVX1, EWSR1, EXOC1, EXOC2, EXOC3, EXOC4, EXOC5, EXOC7, EXOSC10, EXOSC6, FAM193A, FANCI, FASN, FBF1, FEN1, FERMT1, FHL3, FHOD1, FIP1L1, FLNB, FOCAD, FUBP1, FUS, FYTTD1, G3BP1,
G3BP2, GAPVD1, GATAD2A, GATAD2B, GCN1, GEMIN4, GEMIN5, GNA14, GNL1, GSDME, GSPT1, GTF2I, GTF3C1, GTF3C2, GTF3C3, GTF3C4, GTPBP1, GTPBP4, GULP1, H1-3, H1-5, H2AC6, H2AJ, H2BC17, H3-4,
H4C6, HBS1L, HDAC1, HDAC2, HDAC8, HDLBP, HECTD1, HECW2, HELLS, HIP1R, HIRA, HLTF, HMGA1, HNRNPA0, HNRNPA1, HNRNPA2B1, HNRNPA3, HNRNPAB, HNRNPC, HNRNPD, HNRNPF, HNRNPH1, HNRNPH2, HNRNPK, HNRNPM,
HNRNPR, HNRNPU, HSD17B8, HSP90AA1, HSP90AB1, HSP90B1, HSPA12A, HSPA5, HSPA8, HSPB1, HSPD1, HTATSF1, IK, IL7R, ILF2, ILF3, ILK, INTS1, INTS12, INTS13, INTS3, IPO5, IPO7, IPO9, IQGAP1,
ITGAM, KDM1A, KHDRBS1, KIF11, KIF21A, KIF27, KIF2C, KIF3B, KIF4A, KIFBP, KMT2D, KPNA1, KPNA2, KPNB1, KRI1, KTI12, LCN1, LCN1P1, LDLRAP1, LIMS1, LMNA, LMNB1, LRPPRC, LRRC40, LRRC47,
LRWD1, LUC7L2, MAD1L1, MAGED1, MAGED2, MAP2K2, MAP2K3, MAP2K7, MATR3, MBD3, MCM2, MCM3, MCM4, MCM5, MCM6, MCM7, MDN1, MEA1, MED4, METTL13, MISP, MLH1, MLKL, MORF4L1, MORF4L2,
MPO, MRE11, MSH2, MSH6, MSRB2, MTA2, MTA3, MTMR3, MTREX, MVP, MYBBP1A, MYH9, MYO15B, NAA15, NACA, NACC1, NAP1L1, NASP, NBN, NCAPD2, NCAPG, NCAPH, NCOR1, NCOR2, NDC80,
NEK4, NELFB, NELFCD, NFATC4, NFIC, NIBAN2, NIPBL, NOLC1, NONO, NOP56, NOTCH2, NPAT, NR2C2, NR2F2, NR2F6, NRF1, NSF, NSMCE2, NSUN5, NUCLEOLIN, NUDC, NUF2, NUMA1, NUP153, NUP155,
NUP37, NUP93, OLA1, OR1E2, ORC2, ORC3, OSBP, OXSR1, PABPC1, PABPN1, PAK1, PAK4, PARP1, PARP4, PARVA, PARVB, PAXIP1, PBRM1, PCBP2, PCF11, PCNA, PDCD6IP, PDLIM7, PDS5A, PDS5B,
PDZD2, PELP1, PFKL, PFKM, PFKP, PGK1, PHACTR4, PHGDH, PICALM, PIGR, PIK3R4, PIN4, PKN2, PKP3, PLEC, PLEKHG1, PLK1, PLRG1, PNN, POGZ, POLD1, POLE, POLR1C, POLR2A, POLR2B,
POLR2E, PPM1D, PPP1CA, PPP1R12A, PPP1R15A, PPP1R15B, PPP1R9A, PPP1R9B, PPP2R1A, PPP2R1B, PPP6C, PPP6R1, PPP6R2, PRKAG1, PRKDC, PRPF19, PRPF40A, PRPF6, PRPF8, PSMC1, PSMC2, PSMC3, PSMC4, PSMC5, PSMC6,
PSMD1, PSMD11, PSMD12, PSMD13, PSMD2, PSMD3, PSPC1, PTBP1, PUF60, PUM2, PURA, PWP1, RACGAP1, RAD18, RAD50, RAE1, RALY, RAN, RANBP2, RANBP9, RANGAP1, RASSF8, RBBP5, RBBP7, RBM10,
RBM14, RBM15, RBM17, RBM39, RBM4, RBM45, RBMX, RCN2, RCOR1, RFC2, RFC3, RFC4, RFC5, RIF1, RING1, RIOK1, RNASE3, RNF123, RNF2, ROCK2, RPA1, RPA2, RPA3, RPL10, RPL11,
RPL12, RPL13, RPL17, RPL19, RPL22, RPL22L1, RPL23, RPL23A, RPL3, RPL30, RPL31, RPL35A, RPL36, RPL4, RPL5, RPL6, RPL7A, RPL8, RPLP0, RPS10, RPS11, RPS13, RPS14, RPS15A, RPS16,
RPS17, RPS18, RPS19, RPS2, RPS20, RPS25, RPS27A, RPS3, RPS3A, RPS4X, RPS5, RPS6, RPS6KA4, RPS6KB2, RPS7, RTCB, RUVBL1, RUVBL2, S100A9, SARS2, SART1, SCYL2, SEC16A, SEC23B, SEC31B,
SEH1L, SEPTIN1, SEPTIN7, SEPTIN9, SERPINB1, SETD3, SETX, SF3A1, SF3A3, SF3B1, SF3B2, SF3B3, SF3B4, SFPQ, SGO1, SHKBP1, SHOC2, SHROOM3, SIRT7, SMARCA2, SMARCA5, SMARCAD1, SMARCB1, SMARCC1, SMARCC2,
SMARCD1, SMARCE1, SMC1A, SMC2, SMC3, SMC4, SMCHD1, SMN2, SMR3B, SND1, SNRNP200, SNRNP40, SNRNP70, SNRPB, SNRPB2, SNRPD3, SNUPN, SNW1, SNX18, SPECC1, SPTAN1, SPTBN1, SQSTM1, SRP19, SRP54,
SRP68, SRP72, SRRM1, SRRM2, SRSF1, SRSF11, SRSF2, SRSF3, SRSF5, SRSF6, SRSF7, SSU72, STAG1, STAG2, STX10, SUGT1, SUMO1, SUMO2, SUPT16H, SUPV3L1, SYMPK, SYNCRIP, TAF12, TAF9, TAOK1,
TARDBP, TBK1, TBKBP1, TBL1XR1, TCF15, TCP1, TERF1, TFG, THOC1, THOC2, THRAP3, THSD7A, TIAL1, TLN1, TMOD3, TMPO, TMSB4X, TNFRSF14, TOP2A, TOP3A, TOX4, TPM3, TPR, TRAIP, TRAP1,
TRIM28, TRIM41, TRIP12, TRIP13, TRUB1, TSG101, TTK, TUBA3E, TUBA4A, TUBB, TUBB1, TUBB3, TUBB4B, TUBG1, TUBGCP2, TUBGCP3, TUFM, TWF1, U2AF1, U2AF2, U2SURP, UBA1, UBA5, UBA52, UBC,
UBE2L6, UBE2M, UBE2N, UBE2O, UBE2Q1, UBE3C, UBL4A, UBR5, UCHL5, UNC45A, UPF1, UPF2, USP10, USP39, USP48, VASP, VIM, VPS33B, VRK1, WAPL, WDR18, WDR33, WDR5, WFDC5, WIZ,
WNT2B, XIRP2, XPO1, XPO6, XPOT, XRCC6, XRN2, YBX1, YBX3, YEATS2, YTHDC2, YY1, ZNF326, ZNF638, ZNF80
